# Hereditary persistence of fetal hemoglobin-sickle cell disease syndrome

Organism: Homo sapiens
Source: Orphanet rare diseases and associated genes

A rare, genetic, hemoglobinopathy characterized by generally mild clinical phenotype, high fetal hemoglobin levels and mild microcytosis and hypochromia. In some cases, acute sickle cell disease manifestations were reported, namely acute chest syndrome and acute pain crisis. The genotype is characterized by the combination of an HbS and HbF allele; symptoms depend on the degree of HbF:HbS expressivity with patients with more than 35% pancellular HbF expression being asymptomatic. Symptomatic patients have heterocellular expression of HbF.

Associated genes (5):
- HBG1 (hemoglobin subunit gamma 1): disease-causing germline mutation(s), PMID:8598197 PMID:2468996
- KLF1 (KLF transcription factor 1): disease-causing germline mutation(s), PMID:20676099
- HBB (hemoglobin subunit beta): disease-causing germline mutation(s), PMID:20301551
- HBG2 (hemoglobin subunit gamma 2): disease-causing germline mutation(s), PMID:8598197 PMID:2468996
- BCL11A (BCL11 transcription factor A): candidate gene tested, (not yet assessed)

Identifier: ORPHA:251380
Parent terms: is a Sickle cell disease
